Organism: Sus scrofa
Source: miEAA, miRBase Seed family mature

microRNAs (1):
ssc-miR-223

microRNA set: GUCAGUU
